Organism: Drosophila melanogaster
Source: Alliance of Genome Resources curated wild-type expression

Genes expressed here (2):
- Toll-6 (Toll-6): (adult stage, in situ reporter) PMID:20503421
- futsch (futsch): (adult stage, in situ reporter) PMID:20503421

Structure: indirect flight muscle motor neuron DLMN1
Motor neuron that innervates the dorsal longitudinal indirect flight muscle 1 (45f) (Ikeda and Koenig, 1988). Its soma is found ipsilateral to its innervated muscle, ventrally at the border between the pro- and meso-thoracic neuromeres, clustered with the somas of DLMN2-4 (Ikeda and Koenig, 1988). Its large soma is in a relatively dorsal anterior position within the cluster (Ikeda and Koenig, 1988). A branch travels towards the dorsal midline of the mesothoracic neuromere and has dendritic arborization mainly ipsilaterally, with some also contralaterally (Ikeda and Koenig, 1988). Its axon exits the ventral nerve cord in the posterior dorsal mesothoracic nerve (Ikeda and Koenig, 1988).
Identifier: FBbt:00004075
Synonyms: DLMN1; flight muscle motor neuron DLM1; indirect flight flight muscle 45f motor neuron; indirect flight flight muscle DLM1 motor neuron; indirect flight muscle motor neuron DLMNf; indirect flight muscle motor neuron MN1
Parent terms: is a DLM motor neuron
